Organism: Caenorhabditis elegans
Source: Alliance of Genome Resources curated wild-type expression

Genes expressed here (6):
- mig-2 (Ras-related C3 botulinum toxin substrate 1;Signal recognition particle protein): (Nematoda Life Stage, in situ reporter) PMID:9298900
- cam-1 (Tyrosine-protein kinase receptor cam-1): (Nematoda Life Stage, in situ reporter) PMID:10476968
- unc-40 (Netrin receptor unc-40): (Nematoda Life Stage, in situ reporter) PMID:8861903
- toe-2 (Target of ERK kinase mpk-1): (Nematoda Life Stage, in situ reporter) PMID:24961802
- egl-46 (Transcription factor egl-46): (Nematoda Life Stage, in situ reporter) PMID:11274062
- pig-1 (Maternal embryonic leucine zipper kinase): (Nematoda Life Stage, in situ reporter) PMID:16774992

Structure: QR.pp
post-embryonic cell of pedigree QR.pp
Identifier: WBbt:0007283
Parent terms: is a apoptotic cell; is a post-embryonic cell
